Organism: Homo sapiens
Source: ChEA3 tissue library, adipose
Content: genes co-expressed with the factor in samples of this tissue

Co-expressed genes (300):
KPNB1, CAMK2B, CACNG2, PRLHR, PCDHA5, LIPH, EPPK1, RALYL, SLC17A8, RP11-503N18.5, IL5RA, NPAS3, PPARA, RP11-617J18.1, TRIM41, ONECUT2, NINL, GCNT4, AMER3, TMPRSS3, PAX1, CYP1A2, PLCE1, OCLN, KCNJ2,
EEF1A1P14, XKR6, RTEL1P1, AIPL1, RUNX3, AC073055.2, GAD2, CA13, CTSLP2, KICS2, ADH6, ANKS1B, GPR22, STX1B, SYT14, FAM110B, RP5-994D16.11, AHDC1, APOBEC3D, DLX6, SKIDA1, OSBPL6, ASB15, CCDC144CP, EYA1,
ZNF570, MED12L, MOGAT3, PRRG3, RP11-229P13.2, CPEB1, AL513523.1, AL513523.2, CEP41, GINS4, GABBR2, HEPACAM, CREG2, CNGB1, BMPR1AP1, TEX21P, TLR10, SLC3A1, FANK1, RP11-480O10.2, H4C15, SYT5, SLC38A11, YWHAQP5, RP11-350G24.2,
SIM2, COMMD4, TOX4, RND2, CCNI2, LRRC4C, CTD-2369P2.10, PITX1, SLC35F1, ZDHHC2, EGLN3, USP49, TBX5, RP11-334E6.2, CES3, ZNF678, AMMECR1, CYP4F3, TVP23A, HINFP, LRRC69, RP11-93O17.2, KIAA1210, CDH7, RPS2P45,
CELF4, RIPPLY3, RP11-473P24.2, ZNF100, ARID3A, ACSL6, AC000367.1, RAD52, FAM234B, RP11-583F2.1, DNMT3A, PCNX2, HMGN1P14, BMPR1B, PDZD7, NPFFR1, SRSF6, AC073065.3, LLNLF-187D8.1, NUDT6, TGIF2, WDR31, SHOX, TBR1, NT5DC3,
RP11-628J14.1, SRCIN1, KXD1, MPZL3, PDGFA, RPS3AP46, PDE6B, CENPQ, P2RX4, PAX6, PAX5, GRM3, PAK3, GJD2, MARVELD3, CNKSR2, IFT56, PCDHB9, PXMP4, ZNF578, SPATA17, ERCC4, FOXL2NB, B3GNT7, CNR2,
UBTFL9, ST7L, ERVMER34-1, AP000925.2, SLITRK5, COA6, SLC14A1, GPR35, ZNF527, CHIC2, RP4-569D19.5, RAD51C, CARMIL1, CSMD1, GAREM1, ZNF284, TNFRSF13C, HAUS5, ANK3, MYO9A, SPATA4, ZNF414, BTBD7P1, KAT7, RAP2C,
ATP1B2, PRRT2, COG7, ZNF66, GNAZ, KAT8, AFMID, PTS, RIC3, CHST5, NMD3, PCDHGA10, GPR135, KBTBD7, SLC41A2, PCDHB1, KSR2, WDR43, HNF1B, TNFSF13B, ABHD18, ZNF70, SENP2, MS4A10, SNX27,
PIGX, MRPS23, HS3ST2, METTL9, SLC35E2A, SHISA2, APBA1, SDC3, LDB3, GPR85, SLC15A1, SYT12, STRIP2, TIAL1, ZNF286B, REX1BD, RP11-43P5.1, ZNF268, NCALD, RFC3, AC091493.1, BIRC5, NRXN3, MEMO1, FBXL17,
GDPGP1, CD47, MYOG, TKFC, CPNE5, NTNG1, U2AF1L4, TTLL5, RAB12, REEP1, ANO5, ACVR2A, ZNF836, CDC42SE1, FGF18, FAM110D, PCSK6, MTTP, GRIN2A, CD226, MMS22L, BCDIN3D, Z97634.3, FGD1, CTD-2062F14.2,
TRIM59, SRGAP1, SUZ12P1, MIR1915HG, PARD6B, MIXL1, SH2D4A, KCNMB4, PIAS2, SHROOM1, ZNF688, DPF3, RBM23, PTGIR, RPGRIP1, PIGR, SCN3B, RSRC1, SCYL3, CELF5, TRIM72, WDR36, ZNF280B, PGBD4, FAM76A,
HIVEP3, MIMS1, KLLN, CFAP157, PRCP, ALG14, GBP1P1, ZNG1E, DDX52, ELAVL3, IFT88, WNT3, TMEM144, DCLRE1C, EXPH5, KCNJ3, DSTYK, RP11-38O23.4, C16orf54, DAPP1, CDH15, TBC1D7, METTL2A, CDKAL1, EFCAB11

Transcription factor: TFAP2C (transcription factor AP-2 gamma)
